Organism: Homo sapiens
Source: Alliance of Genome Resources disease annotations
Evidence codes: IAGP association of genotype and phenotype

Associated genes (1):
- VCL (vinculin): implicated, IAGP

Disease: hypertrophic cardiomyopathy 15
A familial hypertrophic cardiomyopathy that has material basis in heterozygous mutation in the vinculin gene (VCL) on chromosome 10q22.
Identifier: DOID:0110321
Synonyms: cardiomyopathy familial hypertrophic 15; CMH15
Parent terms: is a familial hypertrophic cardiomyopathy
